# GO0021537 telencephalon development

Organism: Homo sapiens
Source: miEAA, miRWalk GO mature

microRNAs (17):
hsa-miR-524-5p, hsa-miR-199b-5p, hsa-miR-122-5p, hsa-let-7b-5p, hsa-miR-23a-3p, hsa-miR-324-3p, hsa-miR-615-3p, hsa-miR-335-5p, hsa-miR-92a-3p, hsa-miR-331-3p, hsa-miR-296-3p, hsa-miR-1-3p, hsa-miR-26b-5p, hsa-miR-222-3p, hsa-miR-183-5p, hsa-miR-124-3p, hsa-miR-17-5p
